# protein self-association (GO:0043621)

Organism: Rattus norvegicus
Source: miEAA, GO Annotations indirect mature

microRNAs (7):
rno-miR-181a-5p, rno-miR-187-3p, rno-miR-27a-5p, rno-miR-30a-5p, rno-miR-30b-5p, rno-miR-30c-5p, rno-miR-34a-5p
